positive regulation of striated muscle tissue development
Homo sapiens, Harmonizome dataset GO Biological Process Annotations

Any process that activates or increases the frequency, rate or extent of striated muscle development. (Gene Ontology, GO_0045844)

Link: http://amigo.geneontology.org/amigo/term/GO:0045844
Set type: biological process
Association: gene-biological process associations from curated gene annotations
Measurement: association by literature curation

Genes (44):
ADRB1, AKAP6, BCL2, BMAL1, BMP10, BMP4, CCNB1, CDK1, CDON, CYP26B1, EFNB2, ERBB4, FGF2, FGF9, FGFR1, FGFR2, GATA4, GATA6, GJA1, GPC1, GREM1, HEY2, HMGCR, MEF2C, MRTFB,
MYF5, MYF6, MYOCD, MYOD1, MYOG, NOTCH1, NRG1, RBPJ, RPS6KB1, SHH, SHOX2, SOX17, TBX1, TBX2, TBX20, TBX5, USP2, WNT2, WNT3A
